# phospholipid biosynthetic process (GO:0008654)

Organism: Caenorhabditis elegans
Source: WormEnrichr library GO Biological Process GeneRIF
Set type: genes linked to the term through PubMed papers that mention both

Genes (10):
- acs-4 (long-chain-fatty-acid--CoA ligase)
- grl-21 (Ground-like domain-containing protein)
- gspd-1 (Glucose-6-phosphate 1-dehydrogenase)
- ipla-1 (Intracellular phospholipase A1)
- nhr-25 (Nuclear hormone receptor family member nhr-25)
- paqr-2 (Adiponectin receptor protein)
- pign-1 (GPI ethanolamine phosphate transferase 1)
- ptr-24 (SSD domain-containing protein)
- sorf-1 (Suppressor of organelle fusion 1)
- sorf-2 (Suppressor of organelle fusion 2)
